# mitochondrial complex V (ATP synthase) deficiency nuclear type 1

Organism: Drosophila melanogaster
Source: Alliance of Genome Resources disease annotations
Evidence codes: IEA electronic annotation

A mitochondrial complex V (ATP synthase) deficiency that has material basis in mutation in the ATPAF2 gene on chromosome 17p11.

Associated genes (1):
- l(2)k14505 (lethal (2) k14505): implicated via orthology, IEA based on ATP12 (Sce), ATPAF2 (Hsa)

Identifier: DOID:0050768
Synonyms: ATPAF2-related condition; MC5DN1; mitochondrial complex V (ATP synthase) deficiency, ATPAF2 type
Parent terms: is a mitochondrial complex V (ATP synthase) deficiency
